# PMC6365102-NIHMS1511350-supplement-2.xlsx-ST12-Unnamed 9 KLF6

Organism: Homo sapiens
Source: Enrichr library Rummagene transcription factors
Set type: gene sets mined from supplementary tables of open-access papers
Resource: https://rummagene.com/

Genes (66):
MUC3A, HECTD4, GNB1, ZNF318, IP6K2, CYP2C9, MTHFS, COX14, CAMKV, SRFBP1, KANSL1, NPR3, UFL1, CYP2C19, NT5C2, GCK, GOSR2, PLCE1, PBX4, CTNND1, PRDM6, MUC3B, PYY3, FBN2, FAM186B,
ATXN2, MTERF1, CEP164, PRPH2, NME7, CD3D, CRK, KIAA0753, FBXL19, ESR1, PPP6C, CYP2C18, FES, PLEKHG1, ARVCF, TRPM7, PYY, NAB1, PPL, TNXB, SMG6, BAG6, CRACR2B, AGBL2, CPLX3,
SWAP70, MAP4, APOA1, SVEP1, NHERF2, TNXA, PAX2, DOT1L, BAK1, ZKSCAN1, IDH2, HIVEP3, PLCD3, TRIM36, LRRC10B, TP53

Study: PMC6365102
